SOX13 (Homo sapiens): relations recorded in MSigDB transcription factor motif sets

SOX13 has its expression controlled by GTF2A1; GTF2A2.